# autosomal dominant intellectual developmental disorder 47

Organism: Xenopus tropicalis
Source: Alliance of Genome Resources disease annotations
Evidence codes: IEA electronic annotation

An autosomal dominant intellectual developmental disorder that has material basis in heterozygous mutation in the STAG1 gene on chromosome 3q22.

Associated genes (1):
- stag1 (STAG1 cohesin complex component): implicated via orthology, IEA based on STAG1 (Hsa)

Identifier: DOID:0080238
Synonyms: autosomal dominant mental retardation 47; INTELLECTUAL DISABILITY, AUTOSOMAL DOMINANT 47; MRD47; STAG1-RELATED CONDITION
Parent terms: is a autosomal dominant intellectual developmental disorder
